Organism: Saccharomyces cerevisiae
Source: YeastCyc, ConsensusPathDB

Genes (5):
- ASP1 (asparaginase ASP1)
- ASP3-1 (asparaginase ASP3-1)
- ASP3-2 (asparaginase ASP3-2)
- ASP3-3 (asparaginase ASP3-3)
- ASP3-4 (asparaginase ASP3-4)

Pathway: asparagine degradation
